Organism: Homo sapiens
Source: miEAA, NPInter mature

microRNAs (54):
- hsa-miR-10a-3p
- hsa-miR-10b-3p
- hsa-miR-1197
- hsa-miR-1224-3p
- hsa-miR-125a-3p
- hsa-miR-125b-5p
- hsa-miR-129-5p
- hsa-miR-1306-3p
- hsa-miR-134-5p
- hsa-miR-138-2-3p
- hsa-miR-147b-3p
- hsa-miR-149-3p
- hsa-miR-151a-3p
- hsa-miR-154-3p
- hsa-miR-15b-5p
- hsa-miR-16-1-3p
- hsa-miR-184
- hsa-miR-18a-3p
- hsa-miR-18b-5p
- hsa-miR-195-3p
- hsa-miR-212-5p
- hsa-miR-214-5p
- hsa-miR-218-1-3p
- hsa-miR-22-3p
- hsa-miR-296-3p
- hsa-miR-3064-3p
- hsa-miR-3118
- hsa-miR-3184-3p
- hsa-miR-320b
- hsa-miR-320c
- hsa-miR-320d
- hsa-miR-329-3p
- hsa-miR-331-3p
- hsa-miR-339-5p
- hsa-miR-346
- hsa-miR-370-3p
- hsa-miR-378a-5p
- hsa-miR-378c
- hsa-miR-422a
- hsa-miR-423-5p
- hsa-miR-424-5p
- hsa-miR-4319
- hsa-miR-4429
- hsa-miR-4735-5p
- hsa-miR-485-3p
- hsa-miR-486-3p
- hsa-miR-497-3p
- hsa-miR-503-3p
- hsa-miR-532-3p
- hsa-miR-551a
- hsa-miR-551b-5p
- hsa-miR-6504-3p
- hsa-miR-665
- hsa-miR-877-3p

microRNA set: NONHSAG053805
